Set: 15374954-Table1
Species: Homo sapiens
Database: Harmonizome dataset GeneSigDB Published Gene Signatures
Study: PMID:15374954
Link: http://genesigdb.org/genesigdb/signaturedetail.jsp?signatureId=15374954-Table1
Set type: PubMedID
Association: gene-PubMedID associations by PubMedID of publication reporting gene signature
Measurement: association by data aggregation

Genes (24):
BIRC5 CACNG4 CD7 CDK3 COX11 ERBB2 GAA GOSR2 GRB2 GRB7 HOXB7 LASP1 LLGL2 PRKAR1A RAD51C RPL19 RPS6KB1 SECTM1 SMARCD2 SRP68 SYNGR2 TIMP2 TOM1L1 WBP2
